Organism: Canis lupus familiaris
Source: Gene Ontology annotations
Aspect: biological process
Evidence codes: IEA electronic annotation

Genes annotated directly (1):
- FCER2 (Fc epsilon receptor II): involved in, IEA

GO term: B cell antigen processing and presentation
The process in which a B cell expresses antigen (peptide or lipid) on its cell surface in association with an MHC protein complex.
Identifier: GO:0002450
Synonyms: B lymphocyte antigen processing and presentation; B-cell antigen processing and presentation; B-lymphocyte antigen processing and presentation
Parent terms: is a antigen processing and presentation; part of B cell mediated immunity
